Organism: Homo sapiens
Source: Enrichr library BioPlex 2017
Set type: proteins that physically interact with the named protein or belong to its complex
Resource: http://bioplex.hms.harvard.edu/

Genes (15):
- MAGEA1 (MAGE family member A1)
- NGRN (neugrin, neurite outgrowth associated)
- DDX28 (DEAD-box helicase 28)
- ZNF324B (zinc finger protein 324B)
- ZC3H3 (zinc finger CCCH-type containing 3)
- MTERF3 (mitochondrial transcription termination factor 3)
- MRPL4 (mitochondrial ribosomal protein L4)
- DPEP1 (dipeptidase 1)
- TRUB2 (TruB pseudouridine synthase family member 2)
- YARS2 (tyrosyl-tRNA synthetase 2)
- HNRNPA1 (heterogeneous nuclear ribonucleoprotein A1)
- RBM42 (RNA binding motif protein 42)
- APIP (APAF1 interacting protein)
- PTCD1 (pentatricopeptide repeat domain 1)
- MRPL12 (mitochondrial ribosomal protein L12)

Set: FASTKD2
